# TP-040

Organism: Homo sapiens
Source: Probes & Drugs

Targets (23):
- GABRA6 (gamma-aminobutyric acid type A receptor subunit alpha6): biochemical pActivity 6.3
- HTR1D (5-hydroxytryptamine receptor 1D): biochemical pActivity 6.29
- GABRB3 (gamma-aminobutyric acid type A receptor subunit beta3): biochemical pActivity 6.3
- GABRQ (gamma-aminobutyric acid type A receptor subunit theta): biochemical pActivity 6.3
- GABRA3 (gamma-aminobutyric acid type A receptor subunit alpha3): biochemical pActivity 6.3
- HTR2C (5-hydroxytryptamine receptor 2C): biochemical pActivity 6.44
- GABRA4 (gamma-aminobutyric acid type A receptor subunit alpha4): biochemical pActivity 6.3
- GABRA5 (gamma-aminobutyric acid type A receptor subunit alpha5): biochemical pActivity 6.3
- GABRP (gamma-aminobutyric acid type A receptor subunit pi): biochemical pActivity 6.3
- ADRA2B (adrenoceptor alpha 2B): biochemical pActivity 5.59
- SLC6A2 (solute carrier family 6 member 2): biochemical pActivity 5.72
- OGA (O-GlcNAcase): inhibitor; biochemical pActivity 7.34; cellular pActivity 6.84
- GABRB2 (gamma-aminobutyric acid type A receptor subunit beta2): biochemical pActivity 6.3
- GABRD (gamma-aminobutyric acid type A receptor subunit delta): biochemical pActivity 6.3
- HTR2B (5-hydroxytryptamine receptor 2B): biochemical pActivity 6.16
- GABRA2 (gamma-aminobutyric acid type A receptor subunit alpha2): biochemical pActivity 6.3
- GABRE (gamma-aminobutyric acid type A receptor subunit epsilon): biochemical pActivity 6.3
- GABRG3 (gamma-aminobutyric acid type A receptor subunit gamma3): biochemical pActivity 6.3
- GABRA1 (gamma-aminobutyric acid type A receptor subunit alpha1): biochemical pActivity 6.3
- GABRG1 (gamma-aminobutyric acid type A receptor subunit gamma1): biochemical pActivity 6.3
- ADRA2C (adrenoceptor alpha 2C): biochemical pActivity 5.46
- GABRG2 (gamma-aminobutyric acid type A receptor subunit gamma2): biochemical pActivity 6.3
- GABRB1 (gamma-aminobutyric acid type A receptor subunit beta1): biochemical pActivity 6.3
